# abnormal lung-associated mesenchyme development

Organism: Mus musculus
Source: Mouse Genome Informatics, Mammalian Phenotype annotations of single-gene genotypes

abnormality in the formation of the lung tissue comprised of multiple cell types (including connective tissue, endothelial cells, lymphatics, smooth muscle cells surrounding airways and blood vessels, myofibroblasts involved in septum formation, and cartilage-forming cells in the trachea), with most cells thought to be derived from the splanchnic mesenchyme, and other cells (endothelial, smooth muscle) believed to invade the lung as it expands; lung mesenchyme is a critical determinant of the shape and size of the developing lung, the extent and patterning of epithelial branching, and the formation of the pulmonary vasculature and interstitial mesenchymal components of the adult lung

Genes whose perturbation gives this phenotype (8):
- Cilk1 (ciliogenesis associated kinase 1): Cilk1<tm1.1Zfu>/Cilk1<tm1.1Zfu> PMID:28380258
- Fgf9 (fibroblast growth factor 9): Fgf9<tm1Dor>/Fgf9<tm1Dor> PMID:16540513
- Hopx (HOP homeobox): Hopx<tm1.1Joe>/Hopx<tm1.1Joe> PMID:16510470
- m4Anu: m4Anu/m4Anu PMID:23469164
- m5Anu: m5Anu/m5Anu PMID:23469164
- Nisch (nischarin): Nisch<edsn>/Nisch<edsn> PMID:28806779
- Tnrc6c (trinucleotide repeat containing 6c): Tnrc6c<Gt(IST11346C2)Tigm>/Tnrc6c<Gt(IST11346C2)Tigm> PMID:28811219
- Wnt2 (WNT family member 2): Wnt2<tm1.1(rtTA)Eem>/Wnt2<tm1.1(rtTA)Eem> PMID:19686689

Identifier: MP:0011142
Synonyms: abnormal lung mesenchyme development; abnormal pulmonary mesenchyme development
Parent terms: is a abnormal lung development
